Organism: Homo sapiens
Source: Harmonizome dataset HMDB Metabolites of Enzymes
Set type: metabolite
Association: protein-metabolite associations by manual literature curation
Measurement: association by literature curation

Genes (34):
- CETP (cholesteryl ester transfer protein)
- CPT2 (carnitine palmitoyltransferase 2)
- LPL (lipoprotein lipase)
- APOA5 (apolipoprotein A5)
- PNPLA4 (patatin like domain 4, phospholipase and triacylglycerol lipase)
- MOGAT1 (monoacylglycerol O-acyltransferase 1)
- CD36 (CD36 molecule (CD36 blood group))
- APOE (apolipoprotein E)
- CEL (carboxyl ester lipase)
- DGAT2 (diacylglycerol O-acyltransferase 2)
- MOGAT3 (monoacylglycerol O-acyltransferase 3)
- APOC3 (apolipoprotein C3)
- LIPG (lipase G, endothelial type)
- SLC27A1 (solute carrier family 27 member 1)
- DGAT1 (diacylglycerol O-acyltransferase 1)
- LIPA (lipase A, lysosomal acid type)
- PNLIP (pancreatic lipase)
- LIPC (lipase C, hepatic type)
- MGLL (monoglyceride lipase)
- CPT1B (carnitine palmitoyltransferase 1B)
- PNLIPRP1 (pancreatic lipase related protein 1)
- PNLIPRP2 (pancreatic lipase related protein 2 (gene/pseudogene))
- APOA4 (apolipoprotein A4)
- LIPF (lipase F, gastric type)
- PNPLA3 (patatin like domain 3, 1-acylglycerol-3-phosphate O-acyltransferase)
- MOGAT2 (monoacylglycerol O-acyltransferase 2)
- MTTP (microsomal triglyceride transfer protein)
- LIPE (lipase E, hormone sensitive type)
- CES1 (carboxylesterase 1)
- PLB1 (phospholipase B1)
- P4HB (prolyl 4-hydroxylase subunit beta)
- APOA1 (apolipoprotein A1)
- CPT1A (carnitine palmitoyltransferase 1A)
- APOB (apolipoprotein B)

Gene set: TG(20:4(5Z,8Z,11Z,14Z)/14:0/20:4(8Z,11Z,14Z,17Z))
Link: http://www.hmdb.ca/metabolites/HMDB54018
